Ear
Caenorhabditis elegans, Alliance of Genome Resources curated wild-type expression

embryonic cell

Identifier: WBbt:0006370
Parent terms: is a E lineage cell; is a embryonic cell

Genes expressed here (12):
- elt-2 (Transcription factor elt-2): (Nematoda Life Stage, RNA in situ) PMID:9659934; (Nematoda Life Stage, immunohistochemistry) PMID:9659934; 1 more
- F22B7.9 (uncharacterized protein): (Nematoda Life Stage, in situ reporter) PMID:7581455
- F53H8.3 (Major facilitator superfamily (MFS) profile domain-containing protein): (Nematoda Life Stage, in situ reporter) PMID:11997343
- hlh-2 (Helix-loop-helix protein hlh-2): (Nematoda Life Stage, immunohistochemistry) PMID:9187144
- med-1 (GATA-type domain-containing protein): (Nematoda Life Stage, in situ reporter) PMID:11463373
- nhr-79 (Nuclear hormone receptor family member nhr-79;Nuclear receptor domain-containing protein): (Nematoda Life Stage, in situ reporter) PMID:11997343
- pha-4 (Defective pharyngeal development protein 4): (Nematoda Life Stage, immunohistochemistry) PMID:9649499
- rsks-1 (Ribosomal protein S6 kinase beta): (Nematoda Life Stage, in situ reporter) PMID:11997343
- smp-1 (Sema domain-containing protein;Semaphorin-1A): (Nematoda Life Stage, in situ reporter) PMID:11959817
- tbx-8 (T-box transcription factor tbx-8): (Nematoda Life Stage, in situ reporter) PMID:15102704
- tbx-9 (T-box transcription factor tbx-9): (Nematoda Life Stage, in situ reporter) PMID:15102704
- unc-32 (V-type proton ATPase 116 kDa subunit a 1): (Nematoda Life Stage, in situ reporter) PMID:7581455
